Hyperornithinemia
Homo sapiens, Human Phenotype Ontology gene annotations

The concentration of ornithine in the blood circulation is above the upper limit of normal.

Identifier: HP:0012026
Synonyms: Elevated ornithine concentration; Elevated ornithine level; Elevated ornithine level in blood; High blood ornithine levels; Increased ornithine concentration; Increased ornithine level
Parent terms: is a Abnormal circulating ornithine concentration

Genes with this phenotype in their diseases (2):
- OAT (ornithine aminotransferase): ornithine aminotransferase deficiency (OMIM:258870, 3/3); Gyrate atrophy of choroid and retina (ORPHA:414, very frequent)
- SLC25A15 (solute carrier family 25 member 15): Hyperornithinemia-hyperammonemia-homocitrullinuria syndrome (ORPHA:415, very frequent); ornithine translocase deficiency (OMIM:238970, 2/2)
